Organism: Homo sapiens
Source: Enrichr library PFOCR Pathways 2023
Set type: genes read from a pathway figure of a published paper
Resource: https://pfocr.wikipathways.org/

Genes (9):
AKT1 INS PDP1 PDK1 NCR1 INS2 IST1 AKT2 NCR2

Gene set: PMC4924289 F1
Study: PMC4924289
